Relations of Homo sapiens TNPO1 in curated interaction databases, through Pathway Commons

TNPO1 interacts with A1BG (BIND) [PMID 16141075]; ACE2 (BioGRID) [PMID 36057605, 36584595]; ACIN1 (BioGRID) [PMID 35831314]; ACO2 (BioGRID) [PMID 27684187]; ACP3 (BioGRID) [PMID 28675297]; ACTB (IntAct) [PMID 15047060]; AHCYL1 (BioGRID) [PMID 35831314]; AKAP5 (IntAct/BioGRID) [PMID 26496610]; ALYREF (BioGRID) [PMID 35271311]; AMPD2 (BioGRID) [PMID 35831314]; ANKHD1 (BioGRID) [PMID 35831314]; ANXA1 (IntAct) [PMID 15047060]; ANXA2 (IntAct) [PMID 15047060]; ANXA6 (IntAct) [PMID 15047060]; APP (IntAct) [PMID 30664241]; AR (BioGRID) [PMID 35785414]; ARHGAP24 (BioGRID) [PMID 36168627]; ARMCX6 (BioGRID) [PMID 33961781]; ARSF (BioGRID) [PMID 33961781]; ASXL1 (BioGRID) [PMID 32683582]; ATF1 (BioGRID) [PMID 35271311]; ATP5F1A (IntAct) [PMID 15047060]; BAP1 (BioGRID) [PMID 34591877, 35446349]; BRCA1 (BioGRID) [PMID 26831064]; BRD4 (BioGRID) [PMID 32416067].
TNPO1 interacts with BTNL9 (BioGRID) [PMID 33961781]; BYSL (BioGRID) [PMID 26344197]; C9orf78 (BioGRID) [PMID 35241646]; CA14 (BioGRID) [PMID 33961781]; CA9 (BioGRID) [PMID 23181366]; CAPZB (BioGRID) [PMID 35271311]; CCDC8 (BioGRID) [PMID 24711643]; CCNF (BioGRID) [PMID 33729478, 36114006]; CD274 (BioGRID) [PMID 26186194, 33961781]; CD4 (IntAct/BioGRID) [PMID 15047060]; CD40 (BioGRID) [PMID 33961781]; CDC5L (IntAct/BioGRID) [PMID 20467437]; CFTR (IntAct) [PMID 31324722, 36012204]; CLEC16A (BioGRID) [PMID 36538041]; CLEC4D (BioGRID) [PMID 34709727]; CLEC4E (BioGRID) [PMID 34709727]; CLIP1 (BioGRID) [PMID 35271311]; COIL (BioGRID) [PMID 34079125]; COMTD1 (BioGRID) [PMID 33961781]; COPS2 (BioGRID) [PMID 35831314]; COPS3 (BioGRID) [PMID 35831314]; COPS5 (BioGRID) [PMID 35831314]; CREM (BioGRID) [PMID 35227662]; CRNKL1 (BioGRID) [PMID 35831314]; CSNK1A1 (BioGRID) [PMID 27684187].
TNPO1 interacts with CTCF (BioGRID) [PMID 35831314]; CUL3 (BioGRID) [PMID 35563538]; CUL7 (BioGRID) [PMID 24711643]; CYLD (BioGRID) [PMID 31067453]; DAXX (BioGRID) [PMID 32545337]; DCTN4 (BioGRID) [PMID 35271311]; DDRGK1 (BioGRID) [PMID 32807901]; DDX3X (IntAct) [PMID 15047060]; DDX5 (IntAct) [PMID 15047060]; DHRS2 (IntAct) [PMID 15047060]; DISC1 (IntAct) [PMID 31413325]; DNAJA1 (BioGRID) [PMID 35831314]; DNAJA2 (BioGRID) [PMID 35831314]; DNAJC15 (BioGRID) [PMID 33957083]; DUSP23 (BioGRID) [PMID 28675297]; E2F1 (BIND) [PMID 12808131]; ECT2 (BioGRID) [PMID 31586073]; EEF1B2 (IntAct/BioGRID) [PMID 15047060, 35831314]; EEF1G (BioGRID) [PMID 35831314]; EFNB1 (BioGRID) [PMID 33961781]; EGFR (IntAct/BioGRID) [PMID 23956138, 35384245]; EGLN3 (BioGRID) [PMID 26972000]; EIF3B (IntAct) [PMID 15047060]; EIF3C (IntAct) [PMID 15047060]; EIF3D (IntAct) [PMID 15047060].
TNPO1 interacts with EIF3E (IntAct) [PMID 15047060]; EIF3I (IntAct) [PMID 15047060]; EIF3K (IntAct) [PMID 15047060]; EIF3M (IntAct) [PMID 15047060]; EIF4A2 (IntAct) [PMID 15047060]; ELAVL1 (HPRD) [PMID 15342649]; EML4 (BioGRID) [PMID 35831314]; ENO1 (IntAct) [PMID 15047060]; EP300 (BioGRID) [PMID 33742100]; EPHA1 (BioGRID) [PMID 33961781]; ERBB2 (IntAct/BioGRID) [PMID 26496610]; EWSR1 (BioGRID) [PMID 35271311]; EZH2 (BioGRID) [PMID 36517590]; FAM174A (BioGRID) [PMID 33961781]; FAM234A (BioGRID) [PMID 33961781]; FAM234B (BioGRID) [PMID 33961781]; FARSB (IntAct) [PMID 15047060]; FLII (BioGRID) [PMID 35831314]; FNBP1 (BioGRID) [PMID 35831314]; FNDC3A (BioGRID) [PMID 32963011]; FOXE3 (BioGRID) [PMID 33961781]; FTH1 (BioGRID) [PMID 35831314]; FUS (IntAct/DIP/BioGRID) [PMID 22778397, 35271311]; FXYD3 (BioGRID) [PMID 33961781]; G3BP1 (BioGRID) [PMID 26777405].
TNPO1 interacts with GAPDH (IntAct) [PMID 15047060]; GAR1 (BioGRID) [PMID 26344197]; GNAI2 (IntAct) [PMID 15047060]; GPR45 (BioGRID) [PMID 33961781]; GPS1 (BioGRID) [PMID 35831314]; GRB2 (IntAct) [PMID 17474147]; GYPA (BioGRID) [PMID 33961781]; H2BC10 (IntAct) [PMID 15047060]; H2BC21 (HPRD) [PMID 11824786]; H2BC4 (IntAct) [PMID 15047060]; H2BC6 (IntAct) [PMID 15047060]; H2BC7 (IntAct) [PMID 15047060]; H2BC8 (IntAct) [PMID 15047060]; H3-3A (BioGRID) [PMID 35831314]; H3-3B (BioGRID) [PMID 35831314]; HADHA (BioGRID) [PMID 35831314]; HADHB (BioGRID) [PMID 35831314]; HAPSTR1 (BioGRID) [PMID 35776542]; HDAC2 (BioGRID) [PMID 30737378]; HDAC5 (BioGRID) [PMID 21081666]; HEATR3 (BioGRID) [PMID 35271311]; HMG20A (BioGRID) [PMID 35831314]; HNRNPA0 (BioGRID) [PMID 35271311]; HNRNPA1 (IntAct/DIP/BioGRID/HPRD) [PMID 9144189, 15047060, 17435768, 35271311]; HNRNPA2B1 (IntAct/BioGRID) [PMID 15047060, 35271311].
TNPO1 interacts with HNRNPA3 (BioGRID) [PMID 35271311]; HNRNPD (IntAct/BioGRID/HPRD) [PMID 9632798, 15047060, 35271311]; HNRNPH1 (IntAct/BioGRID) [PMID 15047060, 26760575, 35271311]; HNRNPM (IntAct/DIP) [PMID 17435768]; HSP90AA1 (IntAct) [PMID 15047060]; HSP90AB1 (IntAct) [PMID 15047060]; HSPA1A (BioGRID) [PMID 32687490]; HSPA1B (BioGRID) [PMID 32687490]; HSPA7 (BioGRID) [PMID 32687490]; HSPA8 (IntAct) [PMID 15047060]; HSPD1 (IntAct) [PMID 15047060]; HTR6 (BioGRID) [PMID 23027611]; IGF1R (IntAct/BioGRID) [PMID 35384245]; IPO4 (BioGRID) [PMID 22863883]; IPO5 (BioGRID) [PMID 22939629, 26344197]; IPO7 (BioGRID) [PMID 22863883, 26344197]; IPO8 (BioGRID) [PMID 26344197]; IPO9 (BioGRID) [PMID 22863883, 26344197]; IREB2 (BioGRID) [PMID 22863883]; ITGA4 (BioGRID) [PMID 22623428]; KCNJ2 (BioGRID) [PMID 29549164]; KDM6B (BioGRID) [PMID 30224337]; KIF17 (IntAct) [PMID 20526328]; KIFBP (BioGRID) [PMID 35831314]; KIFC1 (BioGRID) [PMID 35271311].
TNPO1 interacts with KPNA2 (BioGRID) [PMID 35271311]; KPNA3 (BioGRID) [PMID 35831314]; KPNA4 (BioGRID) [PMID 35271311]; KPNA6 (BioGRID) [PMID 35831314]; KPNB1 (IntAct/BioGRID) [PMID 15047060, 35271311, 35831314]; LCK (IntAct) [PMID 15047060]; LGALS9 (BioGRID) [PMID 31995728]; LMBR1L (BioGRID) [PMID 31073040]; LRPPRC (IntAct) [PMID 15047060]; LRRK2 (IntAct/BioGRID) [PMID 21983832, 31046837]; MACIR (BioGRID) [PMID 35271311]; MACROH2A1 (BioGRID) [PMID 35831314]; MAP1B (BioGRID) [PMID 35831314]; MAP7 (BioGRID) [PMID 33961781]; MAPT (IntAct) [PMID 35063084]; MARCKS (BioGRID) [PMID 30942445]; MAX (BIND) [PMID 12808131]; MBOAT1 (IntAct/BioGRID) [PMID 26496610]; MFSD4A (BioGRID) [PMID 33961781]; MME (IntAct/BioGRID) [PMID 15047060, 17342744]; MMGT1 (BioGRID) [PMID 27342126]; MN1 (BioGRID) [PMID 31839203]; MOB3C (BioGRID) [PMID 37536630]; MOV10 (BioGRID) [PMID 35831314]; MTA2 (BioGRID) [PMID 35831314].
TNPO1 interacts with MYC (IntAct/BioGRID) [PMID 21150319, 36424410]; MYH9 (BioGRID) [PMID 35831314]; MYL12A (IntAct) [PMID 15047060]; MYL6 (IntAct) [PMID 15047060]; MYO1E (BioGRID) [PMID 35831314]; NCAPG (BioGRID) [PMID 35831314]; NCL (IntAct) [PMID 15047060]; NDN (BioGRID) [PMID 22442722]; NFATC2 (IntAct/BioGRID) [PMID 21983832]; NHLRC2 (BioGRID) [PMID 31594818]; NOSIP (BioGRID) [PMID 36690276]; NOTCH1 (IntAct/BioGRID) [PMID 23022380]; NPM1 (IntAct) [PMID 15047060]; NPTN (BioGRID) [PMID 33961781]; NT5C2 (BioGRID) [PMID 35831314]; NTRK1 (BioGRID) [PMID 25921289]; NUP153 (IntAct/BioGRID/HPRD) [PMID 10202161, 21858095, 26496610, 35271311]; NUP155 (BioGRID) [PMID 34079125]; NUP214 (HPRD) [PMID 9144189]; NUP50 (BioGRID) [PMID 35271311]; NUP98 (BioGRID/HPRD) [PMID 9144189, 10875935, 26344197]; NUTF2 (BioGRID) [PMID 35271311]; NXF1 (IntAct/BioGRID/HPRD) [PMID 10668806, 21965294]; OBSL1 (BioGRID) [PMID 24711643]; OVOL2 (BioGRID) [PMID 33961781].
TNPO1 interacts with P2RY6 (IntAct/BioGRID) [PMID 30833792]; PABPN1 (BioGRID/HPRD) [PMID 10688363]; PACC1 (BioGRID) [PMID 33961781]; PARP1 (BioGRID) [PMID 34079125]; PEX3 (BioGRID) [PMID 34079125]; PFKP (BioGRID) [PMID 35831314]; PHAX (BioGRID) [PMID 35831314]; PHB1 (IntAct) [PMID 15047060]; PHKG2 (IntAct/BioGRID) [PMID 23455922]; PLEKHA4 (BioGRID) [PMID 31091453]; PPP2CA (BioGRID) [PMID 22863883]; PPP3CA (BioGRID) [PMID 22863883]; PPP6R3 (BioGRID) [PMID 35831314]; PRKN (BioGRID) [PMID 35256949, 35509820, 35987950]; PRMT1 (BioGRID) [PMID 35831314]; PRNP (BioGRID) [PMID 36543142]; PRR14L (BioGRID) [PMID 35271311]; PTBP3 (IntAct) [PMID 22575643]; PTPMT1 (BioGRID) [PMID 28675297]; PTPRA (BioGRID) [PMID 27432908]; PTPRE (BioGRID) [PMID 27432908]; PTPRH (BioGRID) [PMID 28675297]; PTPRM (BioGRID) [PMID 28675297]; PTPRN (BioGRID) [PMID 27432908]; PTPRN2 (BioGRID) [PMID 28675297].
TNPO1 interacts with QKI (BioGRID) [PMID 35271311]; RAC1 (IntAct/BioGRID) [PMID 31980649]; RACK1 (IntAct) [PMID 15047060]; RALB (IntAct/BioGRID) [PMID 31980649]; RALYL (IntAct) [PMID 27107014]; RAN (BIND/IntAct/BioGRID) [PMID 10353245, 10944119, 11024021, 12384575, 15047060, 22939629 and 2 more]; RANBP1 (BioGRID) [PMID 35271311]; RANBP2 (BioGRID) [PMID 35271311]; RANBP6 (BioGRID) [PMID 26344197]; RANGAP1 (BioGRID) [PMID 35271311]; RBBP4 (BioGRID) [PMID 35831314]; RBBP7 (BioGRID) [PMID 35831314]; RBMX (IntAct) [PMID 27107014]; RECQL4 (BioGRID) [PMID 29229926]; RGPD5 (BioGRID/HPRD) [PMID 12905863]; RGPD6 (BioGRID/HPRD) [PMID 12905863]; RNF4 (BioGRID) [PMID 29180619]; RNF43 (BioGRID) [PMID 35676246]; RO60 (BioGRID) [PMID 35831314]; RP2 (BioGRID) [PMID 33961781]; RPL11 (IntAct/BioGRID) [PMID 15047060, 35831314]; RPL18 (IntAct) [PMID 15047060]; RPL22 (IntAct) [PMID 15047060]; RPL23A (BioGRID/HPRD) [PMID 9687515, 11682607]; RPL26L1 (BioGRID) [PMID 35831314].
TNPO1 interacts with RPL5 (HPRD) [PMID 9687515]; RPL7 (IntAct) [PMID 15047060]; RPL7A (IntAct) [PMID 15047060]; RPLP0 (IntAct) [PMID 15047060]; RPLP1 (IntAct) [PMID 15047060]; RPS10 (IntAct) [PMID 15047060]; RPS12 (IntAct) [PMID 15047060]; RPS13 (IntAct) [PMID 15047060]; RPS18 (IntAct) [PMID 15047060]; RPS19 (IntAct/BioGRID) [PMID 15047060, 35831314]; RPS24 (IntAct) [PMID 15047060]; RPS3A (IntAct/BioGRID) [PMID 15047060, 35831314]; RPS4X (IntAct) [PMID 15047060]; RPS7 (IntAct/HPRD) [PMID 9687515, 15047060]; RPS8 (IntAct) [PMID 15047060]; RPS9 (IntAct) [PMID 15047060]; RPSA (IntAct) [PMID 15047060]; RRM1 (BioGRID) [PMID 22863883]; RUVBL1 (BioGRID) [PMID 35831314]; RUVBL2 (BioGRID) [PMID 35831314]; SAR1B (BioGRID) [PMID 35271311]; SDC3 (BioGRID) [PMID 28675297]; SIGLECL1 (IntAct/BioGRID) [PMID 28514442, 33961781]; SIK3 (BioGRID) [PMID 35271311]; SIN3A (BioGRID) [PMID 35831314].
TNPO1 interacts with SIRT7 (BioGRID) [PMID 22586326]; SLC15A3 (IntAct/BioGRID) [PMID 30833792]; SLC16A11 (IntAct) [PMID 28666119]; SLX9 (BioGRID) [PMID 34780483, 35271311]; SMARCA5 (BioGRID) [PMID 35831314]; SMARCC1 (BioGRID) [PMID 35831314]; SNRNP200 (BioGRID) [PMID 35831314]; SNRPA (BioGRID) [PMID 22939629]; SOCS6 (BioGRID) [PMID 28883622]; SOX2 (IntAct/BioGRID) [PMID 23667531]; SPDL1 (BioGRID) [PMID 30258100]; SQSTM1 (BioGRID) [PMID 33545068]; SRP19 (BioGRID/HPRD) [PMID 11682607]; SSRP1 (IntAct) [PMID 15047060]; STAU1 (BioGRID) [PMID 30948266, 36232890]; STIL (IntAct/BioGRID) [PMID 26638075, 34079125]; STIP1 (BioGRID) [PMID 33239621]; STOM (IntAct/BioGRID) [PMID 27173435]; SUCO (IntAct/BioGRID) [PMID 26496610]; TACSTD2 (BioGRID) [PMID 33961781]; TAF1 (BIND) [PMID 12808131]; TAGLN (IntAct) [PMID 32774160]; TCEA2 (BioGRID) [PMID 17643375]; TEPSIN (IntAct/BioGRID) [PMID 26496610]; TEX101 (IntAct) [PMID 30097533].
TNPO1 interacts with THRAP3 (BioGRID) [PMID 35831314]; TIPARP (BioGRID) [PMID 35439318]; TMA16 (IntAct/BioGRID) [PMID 28514442, 33961781, 35271311]; TMEM255A (IntAct/BioGRID) [PMID 30833792]; TMEM63B (IntAct/BioGRID) [PMID 26496610]; TMPRSS11B (BioGRID) [PMID 34709727]; TMPRSS4 (BioGRID) [PMID 34709727]; TNFSF13B (IntAct/BioGRID) [PMID 30833792]; TNPO2 (BioGRID) [PMID 35831314]; TNPO3 (BioGRID) [PMID 22939629, 35831314]; TNRC6A (BioGRID) [PMID 29395067]; TRARG1 (IntAct/BioGRID) [PMID 26186194, 28514442, 33961781]; TRIM25 (BioGRID) [PMID 29117863]; TRIM33 (BioGRID) [PMID 36261009]; TRIM67 (BioGRID) [PMID 36215168]; TSR1 (BioGRID) [PMID 35831314]; TUBA1A (IntAct/BioGRID) [PMID 15047060, 35831314]; TUBA1B (BioGRID) [PMID 35831314]; TUBA1C (BioGRID) [PMID 35831314]; TUBA4A (BioGRID) [PMID 26344197]; TUBB (IntAct) [PMID 15047060]; TUBB3 (BioGRID) [PMID 26344197]; TUBB4B (BioGRID) [PMID 35831314]; TXNRD1 (BioGRID) [PMID 22863883]; UBB (IntAct) [PMID 15047060].
TNPO1 interacts with UBE2I (BioGRID) [PMID 35271311]; UBE2O (BioGRID) [PMID 36273042]; UBR4 (BioGRID) [PMID 35831314]; UGDH (BioGRID) [PMID 35271311]; ULK2 (BioGRID) [PMID 26052940]; UNC93B1 (IntAct/BioGRID) [PMID 30833792]; USP15 (BioGRID) [PMID 35831314]; USP9X (BioGRID) [PMID 35831314]; VAMP5 (BioGRID) [PMID 33961781]; VARS1 (BioGRID) [PMID 35831314]; VBP1 (BioGRID) [PMID 22863883]; VCAM1 (IntAct) [PMID 22623428]; VCP (BioGRID) [PMID 35831314]; VDAC1 (IntAct) [PMID 15047060]; VDAC2 (IntAct) [PMID 15047060]; VDAC3 (IntAct) [PMID 15047060]; VIM (IntAct) [PMID 15047060]; VIRMA (BioGRID) [PMID 29507755]; VPS16 (BioGRID) [PMID 22939629]; VSIG2 (IntAct/BioGRID) [PMID 26186194, 28514442, 33961781]; WRAP53 (BioGRID) [PMID 22939629]; WWOX (BioGRID) [PMID 30619736]; XRCC3 (IntAct/BioGRID) [PMID 26496610]; XRCC4 (BioGRID) [PMID 35831314]; YAF2 (BioGRID) [PMID 27684187].
TNPO1 interacts with YBX1 (IntAct) [PMID 15047060]; YWHAZ (IntAct) [PMID 15161933]; ZBTB38 (BioGRID) [PMID 29490077]; ZNF330 (BioGRID) [PMID 34079125]; ZNF598 (BioGRID) [PMID 28685749]; ZRANB1 (BioGRID) [PMID 35944360].